Gene list: PMC9844853-pbio.3001924.s007.xlsx-OTX2 28 Target Set Fig3A-ensid OTX2
Species: Homo sapiens
Database: Enrichr library Rummagene transcription factors
Study: PMC9844853
Set type: gene sets mined from supplementary tables of open-access papers
Resource: https://rummagene.com/

Genes (28):
ADCY6 BACE2 BMP4 CA12 CASP7 COL8A1 CPXM2 FLVCR2 GPNMB GPSM2 KCNMA1 NCAM1 NT5DC2 OCA2 OPTN OTX2 PER2 RDH10 RDH5 RPUSD1 SEMA3C SLC16A8 STRA6 TRPM1 TTR
TYR TYRP1 ZBTB20
